# lung development

Organism: Danio rerio
Source: Gene Ontology annotations
Aspect: biological process
Evidence codes: IBA biological aspect of ancestor; ISS sequence or structural similarity

The process whose specific outcome is the progression of the lung over time, from its formation to the mature structure. In all air-breathing vertebrates the lungs are developed from the ventral wall of the oesophagus as a pouch which divides into two sacs. In amphibians and many reptiles the lungs retain very nearly this primitive sac-like character, but in the higher forms the connection with the esophagus becomes elongated into the windpipe and the inner walls of the sacs become more and more divided, until, in the mammals, the air spaces become minutely divided into tubes ending in small air cells, in the walls of which the blood circulates in a fine network of capillaries. In mammals the lungs are more or less divided into lobes, and each lung occupies a separate cavity in the thorax.

Genes annotated directly (4):
- bag6l (BCL2 associated athanogene 6, like): involved in, ISS
- epas1a (endothelial PAS domain protein 1a): involved in, IBA
- loxl3a (lysyl oxidase like 3a): involved in, ISS
- loxl3b (lysyl oxidase like 3b): involved in, ISS

Further genes annotated to more specific terms (2):
phf14 tcf21

Identifier: GO:0030324
Parent terms: is a animal organ development; part of respiratory tube development; part of respiratory system development
Child terms with annotated genes: lung alveolus development (2); lung morphogenesis (1); lung vasculature development (1); bronchiole development (1)
